# protein autophosphorylation

Organism: Homo sapiens
Source: Harmonizome dataset GO Biological Process Annotations 2015
Set type: biological process

The phosphorylation by a protein of one or more of its own amino acid residues (cis-autophosphorylation), or residues on an identical protein (trans-autophosphorylation). (Gene Ontology, GO_0046777)

Genes (187):
AAK1, ABL1, ABL2, ACVR1B, AKT1, ALK, ATM, ATR, AURKA, AURKB, BCR, BLK, BMX, BTK, CAD, CAMK2A, CAMK2B, CAMK2D, CAMK2G, CAMK4, CAMKK2, CDK12, CDK5, CDKL5, CHEK2,
CLK1, CLK2, CLK3, CLK4, CSF1R, CSK, CSNK1G2, DAPK1, DAPK2, DAPK3, DCX, DDR1, DDR2, DYRK1A, EGFR, EIF2AK1, EIF2AK2, EIF2AK3, EIF2S1, EPHA1, EPHA4, EPHA8, EPHB1, EPHB3, EPHB4,
ERBB2, ERBB4, ERN1, FER, FES, FGFR1, FGFR2, FGFR3, FGFR4, FGR, FLT1, FLT3, FLT4, FRK, FYN, GRK1, GRK5, GRK7, GSK3B, HCK, HIPK4, IGF1R, INSR, INSRR, IRAK1,
IRAK3, ITK, JAK1, JAK2, JAK3, KDR, KIT, LCK, LMTK1, LMTK2, LRRK2, LYN, MAK, MAP2K2, MAP3K10, MAP3K11, MAP3K12, MAP3K13, MAP3K21, MAP3K3, MAP3K9, MAP4K1, MAPK15, MAPK3, MAPKAPK2,
MAPKAPK3, MAPKAPK5, MARK2, MATK, MELK, MET, MEX3B, MINK1, MKNK1, MKNK2, MOB1B, MOS, MTOR, MUSK, MYLK2, MYO3A, MYO3B, NEK2, NEK6, NLK, NTRK1, NTRK2, NTRK3, PAK1, PAK2,
PASK, PDGFRA, PDGFRB, PDPK1, PEAK1, PIM1, PIM2, PIM3, PINK1, PKDCC, PRKACA, PRKCA, PRKCG, PRKD1, PRKD2, PRKG2, PRKX, PTK2, PTK2B, PTK6, RIPK1, RIPK3, SIK2, SLK, SMG1,
SRC, SRMS, STK10, STK11, STK16, STK17B, STK24, STK25, STK26, STK33, STK4, STYK1, SYK, TAF1, TAOK3, TEC, TEK, TNIK, TNK1, TNK2, TRIM24, TRIM28, TRPM7, TSSK2, TXK,
TYK2, TYRO3, UHMK1, ULK1, ULK2, ULK3, VRK1, VRK2, WNK2, WNK3, YES1, ZAP70

Link: http://amigo.geneontology.org/amigo/term/GO:0046777
